Organism: Candida albicans SC5314
Source: Gene Ontology annotations
Aspect: biological process
Evidence codes: IEA electronic annotation

Genes annotated directly (2):
- CAALFM_C104200CA (nucleoporin): acts upstream of or within, IEA
- CAALFM_C208160CA (uncharacterized protein): acts upstream of or within, IEA

GO term: endoplasmic reticulum tubular network membrane organization
A process that is carried out at the cellular level which results in the assembly, arrangement of constituent parts, or disassembly of the endoplasmic reticulum (ER) tubular network membrane.
Identifier: GO:1990809
Parent terms: is a endoplasmic reticulum tubular network organization; is a endoplasmic reticulum membrane organization
